Organism: Homo sapiens
Source: miEAA, GO Annotations indirect mature

microRNAs (1):
- hsa-miR-26b-5p

microRNA set: perinucleolar chromocenter (GO:0010370)
